Organism: Caenorhabditis elegans
Source: WormEnrichr library GO Molecular Function AutoRIF Predicted zscore
Set type: genes predicted for the term from their co-expression with genes already linked to it

Genes (200):
aat-5, abts-3, acr-2, acy-2, aexr-3, amt-3, apt-9, arcp-1, B0222.1, bug-1, C26D10.6, C34B4.3, cab-1, cal-4, cdka-1, ceh-18, cest-19, cha-1, che-12, cka-2, ckr-2, clh-2, clip-1, cmk-1, cpna-5,
cutl-15, daf-37, daf-7, deg-3, dgk-5, DH11.5, dmsr-1, dmsr-8, dop-2, dop-3, dop-5, eat-4, egl-21, egl-8, exp-2, F10E7.9, F20D6.8, F21D12.3, F28E10.1, F32B5.7, F43C9.2, F44G4.7, F54G2.1, F57C7.4, flp-1,
flp-19, flp-9, frm-8, frpr-9, gar-2, gbb-1, gbb-2, gcy-32, glb-24, glc-3, glr-1, glr-5, gpr-158, H01G02.3, H10E21.5, H11E01.3, ida-1, ilcr-1, inpp-1, jnk-1, K02F2.5, K05F1.6, K09E4.4, kcc-2, kcnl-1,
kcnl-3, kin-1, kin-29, klp-4, kvs-3, lec-3, lev-10, lgc-38, lgc-39, lgc-4, lgc-56, lgc-58, lge-1, lim-9, lite-1, lron-5, madd-4, marc-5, mec-1, mec-17, mec-18, mec-7, mec-9, mfsd-6, mpz-1,
nca-2, ncx-4, nep-11, nep-21, nep-26, nhr-1, nhr-158, nlp-14, nlp-21, nlp-99, npr-16, npr-18, npr-2, npr-28, npr-29, nrsn-1, nrx-1, nssp-70, pde-1, pde-4, pdf-1, pdfr-1, pgal-1, pghm-1, pitp-1,
plc-1, pll-1, ptl-1, qui-1, R02D5.6, R13H7.2, rab-3, rbf-1, rga-6, rgs-6, rhgf-1, rpy-1, saeg-1, sbt-1, scd-2, seb-3, ser-2, shk-1, shl-1, shw-1, sipa-1, slo-2, snet-1, snt-4, sol-1,
sphr-1, srsy-2, sto-2, syd-1, T06G6.3, T09B9.3, T12A7.2, T27A10.2, T28D6.5, tag-180, tax-6, tbc-16, tig-2, tmc-1, tmem-132, tom-1, tpa-1, tpan-1, trk-1, tsp-7, twk-17, twk-43, tyra-3, unc-10, unc-103,
unc-104, unc-13, unc-14, unc-18, unc-2, unc-25, unc-36, unc-41, unc-43, unc-46, unc-58, unc-77, unc-79, unc-80, unc-9, W02C12.2, W05F2.7, xbx-9, Y73F8A.5, Y9C2UA.1, ZC443.4, ZC581.9, ZK265.7, ZK54.3, znf-474

Set: ion transmembrane transporter activity (GO:0015075)
